Organism: Homo sapiens
Source: Harmonizome dataset GO Biological Process Annotations 2023
Set type: biological process
Association: gene-biological process associations from curated gene annotations
Measurement: association by literature curation

Genes (59):
DDX39B, NUP160, THOC2, THOC5, NOL3, NUP85, NXF5, ZFP36L1, SRSF3, SARNP, FYTTD1, UPF2, NXT1, NUP214, NXF3, SMG5, RBM8A, DDX19B, SLBP, AGFG1, SMG7, DDX39A, THOC6, HNRNPA2B1, MAGOH,
SMG6, NXT2, NXF1, RBM15B, HHEX, XPO1, NUP88, ALKBH5, CHTOP, NCBP2, MCM3AP, EIF4A3, THOC7, GLE1, ALYREF, PEG10, CASC3, TPR, NCBP1, NXF2, UPF1, NUP133, SMG1, YTHDC1, NCBP3,
RAE1, DDX25, THOC3, THOC1, KIF5C, ZFP36, FMR1, NUP107, MAGOHB

Gene list: mRNA transport
The directed movement of mRNA, messenger ribonucleic acid, into, out of or within a cell, or between cells, by means of some agent such as a transporter or pore. (Gene Ontology, GO_0051028)
Link: http://amigo.geneontology.org/amigo/term/GO_0051028
